GO term: microtubule-based movement
Species: Candidozyma auris
Database: Gene Ontology annotations
Description: A microtubule-based process that results in the movement of organelles, other microtubules, or other cellular components. Examples include motor-driven movement along microtubules and movement driven by polymerization or depolymerization of microtubules.
Identifier: GO:0007018
Parent terms: is a microtubule-based process
Child terms with annotated genes: transport along microtubule (5); establishment of mitochondrion localization, microtubule-mediated (1); microtubule sliding (1); chromosome movement towards spindle pole (5); microtubule polymerization based movement (3); microtubule plus-end directed mitotic chromosome migration (1)
Aspect: biological process
Evidence codes: IEA electronic annotation

Genes annotated directly: acts upstream of or within, IEA (15):
CJI97_004839, B9J08_004613, CJI97_003901, CJI97_000097, CJI97_000317, B9J08_000092, B9J08_000811, B9J08_003034, CJI97_000812, B9J08_004970, B9J08_003988, B9J08_000317, CJI97_005053, CJI97_004035, CJI97_003106

Further genes annotated to more specific terms (11):
- B9J08_002064
- B9J08_003245
- B9J08_005130
- B9J08_002503
- B9J08_003424
- B9J08_004086
- B9J08_002414
- B9J08_003387
- B9J08_002403
- B9J08_004499
- B9J08_003828
